Organism: Homo sapiens
Source: Harmonizome dataset Pathway Commons Protein-Protein Interactions
Set type: interacting protein
Association: protein-protein associations from low-throughput or high-throughput protein-protein interaction data
Measurement: association by data aggregation

Genes (179):
A2M ABCC1 ABCC4 ACP2 ACSL3 ADGRE5 ADGRL4 ADNP ANKHD1 APMAP ASAH1 ATP1B3 ATP6AP1 ATP6V0A2 BSG BTD BTN2A1 CCDC47 CD109 CD276 CD36 CD40 CD44 CD47 CD59
CD63 CDIPT CLDND1 CLN5 CLPTM1 CLPTM1L CLU CNNM3 COL5A1 COLGALT1 CRTAP CTSD DDOST DNASE2 DPP7 DSG1 ECE1 EMC1 EMP1 EMP3 ERO1A EYS FAP FARSA FASTKD5
FBN1 FBXO6 FKBP10 FKBP9 FOLR1 GAA GBA1 GLMN GLMP GNS GOLT1B GUSB HEXA HGSNAT HM13 HNF4A HSPA13 HYOU1 ICAM2 IGF2R IL13RA2 IRAK1 ITGA3 ITGA5 ITGAV
ITGB1 L1CAM LAMA5 LAMC1 LAMP1 LAMP2 LGALS3BP LGR4 LNPEP LPGAT1 LRP6 LTN1 M6PR MAN2B1 MARCKS MBOAT7 MPZL1 MPZL2 MRPS28 NCEH1 NCSTN NOMO1 NPC2 NPTN NUP210
OSBPL5 P3H1 P4HA1 P4HTM PACC1 PCYOX1 PIGN PIGR PIGS PIGT PLA2G15 PLOD1 PLOD2 PLOD3 PLPP2 PLXNB2 PODXL2 POFUT4 PPT1 PRNP PSAP PTPRJ SCAMP3 SCARB1 SCARB2
SEC61A1 SEL1L SERPINA1 SETD3 SGPL1 SGSH SIAE SLC11A2 SLC12A2 SLC15A4 SLC29A1 SLC36A4 SLC39A14 SLC3A2 SLC43A3 SLC46A1 SLC7A1 SLC9A7 SLCO3A1 SPNS1 SPPL2A SSR1 STING1 STOM STT3A
STT3B SUMF1 SUN2 SURF4 SYPL1 TBK1 TFRC TM9SF2 TM9SF3 TMCO1 TMEM181 TMEM259 TMEM87A TMOD3 TMX3 TPBG TPP1 TREML2 TSPAN3 TSPEAR TUBB TUBB4A TXNDC15 UBC UNC93B1
VPS37C VPS4A YIPF3 YIPF5

Set: NPC1
Niemann-Pick disease, type C1. This gene encodes a large protein that resides in the limiting membrane of endosomes and lysosomes and mediates intracellular cholesterol trafficking via binding of cholesterol to its N-terminal domain. It is predicted to have a cytoplasmic C-terminus, 13 transmembrane domains, and 3 large loops in the lumen of the endosome - the last loop being at the N-terminus. This protein transports low-density lipoproteins to late endosomal/lysosomal compartments where they are hydrolized and released as free cholesterol. Defects in this gene cause Niemann-Pick type C disease, a rare autosomal recessive neurodegenerative disorder characterized by over accumulation of cholesterol and glycosphingolipids in late endosomal/lysosomal compartments.[provided by RefSeq, Aug 2009] (NCBI Entrez Gene Database, 4864)
Link: http://www.ncbi.nlm.nih.gov/gene/4864
